GO term: Cdc42 GTPase complex
Species: Candida parapsilosis CDC317
Database: Gene Ontology annotations
Description: A protein complex formed by the association of the small GTPase Cdc42 with additional proteins. In Schizosaccharomyces the complex contains the Cdc42, Ras1, Scd1, Scd2, andShk1 proteins, and functions in the Ras1-Scd GTPase signaling pathway.
Identifier: GO:0071521
Synonyms: Ras1-Scd1-Scd2-Cdc42-Shk1 complex
Parent terms: is a intracellular protein-containing complex; is a GTPase complex
Aspect: cellular component
Evidence codes: IEA electronic annotation

Genes annotated directly (2):
- CST20 (mitogen-activated protein kinase kinase kinase kinase): part of, IEA
- CDC42 (Rho family GTPase): part of, IEA
